19895320-Table1
Homo sapiens, Harmonizome dataset GeneSigDB Published Gene Signatures

Study: PMID:19895320
Link: http://genesigdb.org/genesigdb/signaturedetail.jsp?signatureId=19895320-Table1
Set type: PubMedID
Association: gene-PubMedID associations by PubMedID of publication reporting gene signature
Measurement: association by data aggregation

Genes (74):
MIR100, MIR106A, MIR106B, MIR10B, MIR125B1, MIR126, MIR128-1, MIR128-2, MIR130B, MIR133B, MIR135B, MIR141, MIR142, MIR143, MIR145, MIR146A, MIR150, MIR155, MIR17, MIR181C, MIR181D, MIR182, MIR183, MIR18A, MIR190A,
MIR199A2, MIR199B, MIR19A, MIR19B1, MIR19B2, MIR200A, MIR200B, MIR200C, MIR206, MIR20A, MIR20B, MIR214, MIR222, MIR223, MIR224, MIR25, MIR296, MIR29A, MIR29B1, MIR29B2, MIR29C, MIR301A, MIR302C, MIR32, MIR325,
MIR335, MIR338, MIR33A, MIR34A, MIR363, MIR374A, MIR375, MIR429, MIR451A, MIR490, MIR494, MIR497, MIR502, MIR506, MIR511, MIR512-2, MIR514A1, MIR7-1, MIR9-1, MIR92A1, MIR92A2, MIR93, MIR95, MIR96
